# histone chaperone activity

Organism: Candida parapsilosis CDC317
Source: Gene Ontology annotations
Aspect: molecular function
Evidence codes: IEA electronic annotation

Binding to and carrying a histone or a histone complex to unload or deposit it as a nucleosome. The histone can be newly synthesized or result from nucleosome disassembly (either spontaneously, or by a histone chaperone).

Genes annotated directly (2):
- CPAR2_206160 (uncharacterized protein): enables, IEA
- CDC68 (chromatin-remodeling protein): enables, IEA

Further genes annotated to more specific terms (3):
CPAR2_209650, CPAR2_602290, CPAR2_502540

Identifier: GO:0140713
Synonyms: histone carrier activity
Parent terms: is a protein carrier activity
Child terms with annotated genes: H3-H4 histone complex chaperone activity (1); ATP-dependent histone chaperone activity (3)
